Transcription factor: FOXQ1 (forkhead box Q1)
Species: Homo sapiens
Database: ChEA3 tissue library, liver
Content: genes co-expressed with the factor in samples of this tissue

Co-expressed genes (300):
EPOP, BMP4, AXIN2, ZNF703, CYB5B, ETV4, RPS2, AC018463.5, FERMT1, RCOR2, JAG1, NALF2, PYCR1, ATIC, NOB1, RNF43, NQO1, KLHL14, PRMT1, CCT7, SP5, CPNE1, SMYD5, RSL1D1, SOX12,
RALY, SNRPB, COL9A3, TMEM221, DHRS2, GPHA2, KHDRBS1, DDX27, RPL27, DLX4, SBK3, KREMEN2, HSP90AB1, PPM1G, ISL2, ASPHD1, XPO5, AP000351.13, NSMF, HOXB9, CCDC86, ISM2, CYP2W1, CCT4, RP11-241F15.7,
SCML2P1, CBX8, PPM1H, NUCLEOLIN, SOX9, NPM3, AIF1L, SNX5, CBX4, RPL12, RP11-146E13.5, RPL19, TEAD4, GALR2, VARS1, TGIF2, NOTUM, AHCY, HOXD1, TAS1R1, EEF1A2, RMI2, PLK1, SNRPA, GSPT1,
RP4-595K12.2, KB-1125A3.14, TOMM34, SEPTIN9, EEF1E1P1, CEP131, RPS18, STK32C, NOLC1, CRLF1, BTG4, PLAGL2, GNG4, MRGBP, OTX1, OLA1, HES4, ASPSCR1, GSR, ZNRF3, AURKA, MAPRE1, DNAAF5, BYSL, ADRA2C,
PERP, IFNL3P1, SAPCD2, ZNF890P, PRPF6, NR5A1, TLX2, HDAC1, IPO4, FAM181A, NETO2, MLF1, RPS27A, NLE1, FAT1, QSOX2, SLC1A5, FBL, TMEM59L, DLX6, CARM1, PIMREG, PPT1, RPL29, SMIM45,
HEY1, OLR1, OXA1L, CSNK2A2, SMARCB1, LMNB2, EIF3C, SRM, PTDSS2, NOMO1, KRTAP3-1, TSPY5P, SPATA2, IMPDH2, EIF4EBP2P1, RP11-496I2.5, MAPK12, IFNGR1, RPS10, TSN, SEMA3G, AIFM3, CACNA2D4, TPX2, CS,
CASTOR3P, RPL9P8, TMEM52B, NAT10, AC090774.2, FDXR, GOLGA2P7, EEF1B2, ARHGEF16, AIFM2, RAD1P1, LRPPRC, MAP2K2, LRRC8E, KHSRP, CCAR2, TAS2R38, PRMT5, RPS7, RPS12, RPL7A, QTGAL, ITPKA, AL022345.7, SND1,
RP11-241F15.9, SLC22A31, KARS1, TMEM201, CABIN1, SSB, ZNF280A, SEMA3B, SRPK1, NME1, TRPC4AP, AGAP1, SBK2, TRAF7, SSC4D, ANO7, PRAG1, CDT1, MCM3, LHB, TEX19, C20orf204, AC254952.1, HNRNPA3, FOXK2,
FAM43B, ROBO1, FOXRED2, WDR46, PSRC1, GLB1L2, SAE1, ZBTB12, PRDM12, RP1-186E20.1, COASY, PRDM16, BRD7, MNX1, CTB-50L17.10, CLPSL2, UTP4, POLR2C, EFTUD2, CDCA5, PODXL2, LRP8, SLC4A11, KATNB1, RPL23,
RPS24, CCT8, PAICS, KDM1A, TTLL4, PTMA, GPR3, XRCC6, RP11-216L13.21, RP11-530A18.1, TUBB3, SMPD4, POU4F1, SCAMP5, MAGEF1, RP11-262H14.5, BAG6, LAPTM4B, RPS3, SLC25A6, SLC6A8, SPHK1, PSMB5, TMEM89, CCT3,
FAM171B, LDLRAD1, MTNR1A, ALDH18A1, THAP4, HLA-U, LRRC59, SAMD1, DNAJC5G, GMPR2, GTF2IRD1, PBK, AATF, PLEKHN1, H2AX, EIPR1, LGR5, NT5DC2, SRY, ARID3A, ZNF503, HABP4, MAMSTR, IL17B, SOX8,
CDK4, ALYREF, BPIFB6, E2F1, ACTN4, EN2, SPINDOC, LPCAT1, PLCXD1, RANBP3, EIF4A3, TAF6, KDELR1, CMIP, CDC25C, NUP93, RPL12P25, NEBL, NRSN2, ASIC1, NOC2L, RCC1, RPL10A, PLEKHG4, VPS4A
